# positive regulation of clathrin-dependent endocytosis (GO:2000370)

Organism: Caenorhabditis elegans
Source: WormEnrichr library Coexpression Predicted GO Biological Process 2018
Set type: genes predicted for the term from their co-expression with genes already linked to it

Genes (200):
acly-2, aka-1, ama-1, ani-1, ani-2, apc-17, apr-1, arid-1, C01F1.6, cand-1, cdc-48.1, ced-3, cept-2, cgh-1, chc-1, chin-1, clh-5, clk-2, cmtr-1, cogc-1, cpb-3, cpg-1, cpg-2, crml-1, cul-3,
cye-1, cyh-1, cyld-1, cyp-31A2, dab-1, daf-2, dagl-2, depd-5, dhhc-8, dna-2, dog-1, ect-2, eel-1, efa-6, elli-1, F22G12.4, F25G6.9, F26F2.7, fcho-1, fzr-1, gap-3, gei-17, gex-3, gfat-1, gfat-2,
gla-3, gld-1, gld-4, glh-2, glp-1, gpa-16, hcp-1, hecd-1, him-1, him-6, hmp-2, hpo-11, hrde-1, icp-1, ima-2, imb-3, ints-1, ints-2, K12D12.5, kca-1, kin-4, klp-19, lat-1, lem-2, let-711,
let-765, lex-1, lin-13, lin-36, lin-41, lin-7, luc-7L3, M04F3.5, max-2, mcd-1, mel-11, mel-28, met-2, mex-1, mex-5, mrck-1, mre-11, mrp-4, mrp-7, msh-6, mut-7, nfx-1, nhl-2, nmy-2, nos-1,
nos-3, npp-10, npp-14, npp-21, npp-3, npp-6, npp-7, npp-9, nprt-1, ntl-2.2, ntl-3, orc-1, pad-1, par-3, par-4, phkb-1, pifk-1A, plx-1, pms-2, pold-1, pole-1, ppfr-4, psme-4, puf-3, puf-5,
puf-8, pup-2, pygl-1, R06F6.8, rde-12, rga-3, rga-4, rict-1, rin-1, rme-2, rme-8, rnp-8, rpn-1, rpn-2, rrf-3, rsa-2, sam-10, scc-2, scc-3, sec-16A.1, sec-31, sel-5, sep-1, set-16, sin-3,
sinh-1, smc-4, snf-6, snrp-200, spd-1, sqv-5, sqv-6, srgp-1, ssl-1, sup-17, sur-2, T05H10.1, taf-2, taf-6.2, tat-3, tbc-20, tbc-9, tbcd-1, tftc-1, tim-1, tlk-1, top-2, top-3B, trr-1, tsg-101,
ttc-7, uba-1, uba-2, ubr-5, unc-34, unc-40, unc-71, vab-1, vbh-1, vps-11, vps-15, vps-35, vps-50, vps-54, wago-4, wee-1.3, wnk-1, wrn-1, wve-1, xpd-1, Y57A10A.31, zwl-1, zyg-11, zyg-8, zyg-9
